Organism: Homo sapiens
Source: DoRothEA
Confidence scale: A (highest, curated) to E (lowest, predicted from motifs or co-expression)

Confidence C, positive mode of regulation (54):
COXFA4L2, ANKS6, CABIN1, EXD3, NHSL3, RADIL, MAST1, KCNIP3, NRARP, IGDCC4, GNAI2, ZNF423, FIBCD1, PPM1F, ADSS1, NRXN2, ROR2, MIB1, ATG16L2, INKA2, CTBP1, LZTS2, CSK, ADGRB2, CRIP2,
JAG2, FLT3LG, PLEKHG5, ZBTB7A, GBX1, PIEZO1, ZMIZ1, CHD5, DGKZ, PURA, COL27A1, TBC1D14, PXN, PIM1, MAPK8IP3, CDH24, CBX8, GAD1, SVIL, CACNA1H, COL13A1, NELFA, ZNF398, DIAPH1, KCNT1,
SPEG, ACTB, CBX4, NFE2L2

Transcription factor: CTCFL (CCCTC-binding factor like)
